Relations of Homo sapiens EYA3 in curated interaction databases, through Pathway Commons

EYA3 interacts with APBB2 (IntAct) [PMID 32814053]; ATP1A3 (IntAct) [PMID 32814053]; BAG2 (BioGRID) [PMID 33961781]; CACYBP (BioGRID) [PMID 27432908]; CCDC28A (BioGRID) [PMID 27432908]; CRK (IntAct/BioGRID) [PMID 25814554]; DACH1 (HPRD) [PMID 14628042]; DDA1 (BioGRID) [PMID 37689310]; DIS3L (BioGRID) [PMID 27432908]; DNM2 (IntAct) [PMID 32814053]; DSCAM (IntAct) [PMID 35914814]; DSCR9 (IntAct) [PMID 35914814]; ECPAS (BioGRID) [PMID 28675297]; EEF1AKMT3 (BioGRID) [PMID 33961781]; EGLN3 (BioGRID) [PMID 26972000]; ELAVL4 (IntAct) [PMID 32814053]; ESR2 (BioGRID) [PMID 29509190]; EWSR1 (BioGRID) [PMID 24999758]; FHL2 (BioGRID) [PMID 27432908, 28675297, 33961781]; GRPEL1 (BioGRID) [PMID 27432908]; H2AX (IntAct/DIP/BioGRID) [PMID 19234442]; H3-3A (BioGRID) [PMID 36089195]; H3-3B (BioGRID) [PMID 36089195]; H3C1 (BioGRID) [PMID 36089195]; H3C10 (BioGRID) [PMID 36089195].
EYA3 interacts with H3C11 (BioGRID) [PMID 36089195]; H3C12 (BioGRID) [PMID 36089195]; H3C2 (BioGRID) [PMID 36089195]; H3C3 (BioGRID) [PMID 36089195]; H3C4 (BioGRID) [PMID 36089195]; H3C6 (BioGRID) [PMID 36089195]; H3C7 (BioGRID) [PMID 36089195]; H3C8 (BioGRID) [PMID 36089195]; HBP1 (BioGRID) [PMID 28675297]; HSPD1 (IntAct) [PMID 32814053]; HTT (IntAct) [PMID 32814053]; HUWE1 (BioGRID) [PMID 28675297]; KCNK3 (IntAct) [PMID 36012204]; KIF1B (IntAct) [PMID 32814053]; LRRK2 (IntAct) [PMID 31046837]; MECP2 (IntAct) [PMID 32814053]; MTMR2 (BioGRID) [PMID 27432908]; MTMR3 (BioGRID) [PMID 27432908]; NEFL (IntAct) [PMID 32814053]; NME1 (BioGRID) [PMID 27432908]; NPPC (BioGRID) [PMID 27432908]; PECAM1 (IntAct) [PMID 32814053]; PML (BioGRID) [PMID 34795231]; PRKN (BioGRID) [PMID 35509820]; PSIP1 (BioGRID) [PMID 28675297].
EYA3 interacts with PSMB1 (BioGRID) [PMID 28675297]; PSMC3 (BioGRID) [PMID 28675297]; PSMC6 (BioGRID) [PMID 28675297]; PSMD1 (BioGRID) [PMID 28675297]; PSMD14 (BioGRID) [PMID 28675297]; PTRH2 (BioGRID) [PMID 27432908, 28675297]; RNF11 (IntAct) [PMID 32814053]; SEMG1 (BioGRID) [PMID 28675297]; SIX1 (HPRD) [PMID 12215533]; SIX2 (IntAct/BioGRID/HPRD) [PMID 12215533, 28514442, 33961781]; SIX4 (HPRD) [PMID 12215533]; SIX5 (BioGRID/HPRD) [PMID 10490620, 33961781]; SKI (BioGRID) [PMID 19008232]; SLC3A2 (BioGRID) [PMID 28675297]; SNRNP40 (BioGRID) [PMID 37689310]; SOAT1 (BioGRID) [PMID 27432908]; SP7 (IntAct/BioGRID) [PMID 35140242]; STIP1 (BioGRID) [PMID 27432908]; STX17 (BioGRID) [PMID 27432908]; TBP (BioGRID) [PMID 27432908]; TCEAL1 (IntAct/BioGRID) [PMID 26186194, 28514442, 33961781]; TERF2IP (BioGRID) [PMID 34079125]; THTPA (BioGRID) [PMID 27432908]; TIMM21 (BioGRID) [PMID 27432908]; TIPARP (BioGRID) [PMID 35439318].
EYA3 interacts with TLE3 (BioGRID) [PMID 37689310]; TLX1 (IntAct/BioGRID) [PMID 35140242]; TMEM126A (BioGRID) [PMID 27432908]; TOMM70 (BioGRID) [PMID 28675297]; TRAF3 (BioGRID) [PMID 28675297]; TRIM25 (BioGRID) [PMID 29117863]; TSEN34 (BioGRID) [PMID 27432908]; UBE4B (BioGRID) [PMID 33961781]; UBQLN2 (BioGRID) [PMID 33277362]; UBR5 (BioGRID) [PMID 28675297]; USP11 (BioGRID) [PMID 28675297]; VCP (BioGRID) [PMID 28675297]; WDR97 (BioGRID) [PMID 28675297]; WFS1 (IntAct) [PMID 32814053]; WRNIP1 (BioGRID) [PMID 28675297]; ZDHHC17 (IntAct/BioGRID) [PMID 24705354].